Organism: Homo sapiens
Source: Gene Ontology annotations
Aspect: molecular function
Evidence codes: EXP inferred from experiment; IBA biological aspect of ancestor; IDA direct assay; IEA electronic annotation; ISS sequence or structural similarity; NAS non-traceable author statement; TAS traceable author statement

Genes annotated directly (10):
- LPIN1 (lipin 1): enables, EXP PMID:18694939; EXP PMID:20231281; IDA PMID:20231281; IDA (part of phosphatidylethanolamine metabolic process) PMID:23426360; 6 more
- LPIN2 (lipin 2): enables, EXP PMID:18694939; IEA; ISS; IBA
- LPIN3 (lipin 3): enables, IEA; ISS; IBA
- PLPP1: enables, EXP PMID:10962286; IDA PMID:9305923; IDA PMID:9468526; NAS PMID:9570154; 4 more
- PLPP2: enables, IDA PMID:16467304; EXP PMID:9607309; IDA PMID:9705349; IEA; 1 more
- PLPP3: enables, IDA PMID:9305923; EXP PMID:9607309; IDA PMID:9705349; IEA; 1 more
- PLPP4: enables, EXP PMID:17590538; IDA PMID:17590538; IEA; IBA
- PLPP5: enables, IDA PMID:17590538; IEA; IBA
- PLPP6: enables, IDA PMID:20110354; IEA
- PLPPR4: enables, TAS; IBA

Genes annotated directly: enables, IBA (4):
PLPPR1, PLPPR2, PLPPR3, PLPPR5

GO term: phosphatidate phosphatase activity
Catalysis of the reaction: a 1,2-diacylglycerol 3-phosphate + H2O = a 1,2-diacyl-sn-glycerol + phosphate.
Identifier: GO:0008195
Synonyms: phosphatidate phosphohydrolase activity
Parent terms: is a lipid phosphatase activity
